Organism: Homo sapiens
Source: Harmonizome dataset HPO Gene-Disease Associations
Set type: phenotype
Association: gene-phenotype associations by mapping disease genes to disease phenotypes
Measurement: association by data aggregation

Genes (35):
- A2ML1 (alpha-2-macroglobulin like 1)
- ASXL1 (ASXL transcriptional regulator 1)
- ATP6V0A2 (ATPase H+ transporting V0 subunit a2)
- ATP7A (ATPase copper transporting alpha)
- BCS1L (BCS1 ubiquinol-cytochrome c reductase complex chaperone)
- BRAF (B-Raf proto-oncogene, serine/threonine kinase)
- EPHX1 (epoxide hydrolase 1)
- EPS8L3 (EPS8 signaling adaptor L3)
- FLNA (filamin A)
- GNS (glucosamine (N-acetyl)-6-sulfatase)
- HGSNAT (heparan-alpha-glucosaminide N-acetyltransferase)
- HR (HR lysine demethylase and nuclear receptor corepressor)
- IKBKG (inhibitor of nuclear factor kappa B kinase regulatory subunit gamma)
- INSR (insulin receptor)
- KAT6B (lysine acetyltransferase 6B)
- KRAS (KRas proto-oncogene, GTPase)
- KRT74 (keratin 74)
- LPAR6 (lysophosphatidic acid receptor 6)
- NAGLU (N-acetyl-alpha-glucosaminidase)
- NOTCH2 (notch receptor 2)
- NRAS (NRAS proto-oncogene, GTPase)
- OFD1 (OFD1 centriole and centriolar satellite protein)
- PLOD3 (procollagen-lysine,2-oxoglutarate 5-dioxygenase 3)
- PTPN11 (protein tyrosine phosphatase non-receptor type 11)
- RAF1 (Raf-1 proto-oncogene, serine/threonine kinase)
- RIT1 (Ras like without CAAX 1)
- RPS6KA3 (ribosomal protein S6 kinase A3)
- SEC23A (SEC23 homolog A, COPII component)
- SGSH (N-sulfoglucosamine sulfohydrolase)
- SMARCAL1 (SNF2 related chromatin remodeling annealing helicase 1)
- SOS1 (SOS Ras/Rac guanine nucleotide exchange factor 1)
- SUMF1 (sulfatase modifying factor 1)
- TMCO1 (transmembrane and coiled-coil domains 1)
- TP63 (tumor protein p63)
- VPS13B (vacuolar protein sorting 13 homolog B)

Gene list: coarse hair
Hair shafts are rough in texture. (Human Phenotype Ontology, HP_0002208)
Link: http://compbio.charite.de/hpoweb/showterm?id=HP:0002208
